HCC95_LUNG
Homo sapiens, Harmonizome dataset CCLE Cell Line Proteomics

Lung Squamous Cell Carcinoma cell line (Cancer Cell Line Encyclopedia)

Link: https://depmap.org/portal/cell_line/HCC95_LUNG
Set type: cell line
Association: gene-cell line associations by differential expression of genes across cell lines
Measurement: protein expression by mass spectrometry

Genes (309):
RBM45, GLIPR1, EML3, FRG1, FKBP1A, MAEA, MTFR1, PGK2, ZFAND2B, DLGAP5, NFKB2, ASAP2, TNRC6B, MAP4K4, ERBB4, TSC22D1, CPLX1, MAPK6, TLE3, CCDC82, CASP6, MANEA, B4GALT4, EVC2, SUSD2,
ADGRG6, SLC39A8, NT5DC2, CALM2, METTL13, CD2AP, GZF1, SRCAP, ECM1, SORL1, ITM2C, PPHLN1, P4HA1, USF1, WDR19, EDRF1, MOCS2, PPP1R37, VPS28, RABGEF1, E4F1, GTF3C1, TFE3, NSUN5, VPS37B,
RANBP3, EVL, HLA-A, GATC, RBM14, GOLGB1, B4GALT5, ECHDC1, DHX35, PIP5K1C, STX5, PRAG1, LSM14B, CPTP, MAPK9, RUNDC1, MAP2K7, JPT1, BTAF1, PPP1R1B, ZNF787, PLEC, SIPA1L1, PGAM5, OBI1,
RAP2C, RPL13, FURIN, UAP1, ADGRE5, MAP3K5, KCTD10, GLUD2, ATF6, PSMC3, AACS, NEBL, DPH7, IVD, FBXO21, RBMS2, EIF3F, UBASH3B, GOLGA3, RBPJ, EFNA5, USP51, MTA2, TAF12, RPIA,
PHLDB1, LGMN, RC3H2, NOMO2, FAM50A, PUS7, EPHA1, THTPA, XYLB, BAG1, HMG20B, ADGRA3, GMPPA, CPSF3, TMEM179B, MICALL2, CHAC2, MTIF2, FTSJ3, CINP, MAP4, RIDA, UGT1A10, EPB41L4B, CPLX2,
AK5, ERP29, NSD2, PORCN, MOCOS, FAM111B, SYT7, CBL, CCS, SP110, IMMP1L, RPLP2, COMMD1, TBC1D7, DOT1L, ARHGAP27, RPL12, AMMECR1, NCBP2, PI4KA, ABCC10, CRIM1, STK38L, DNAJA3, HEATR6,
OSBP, PLS3, HPDL, ZFYVE1, RNF216, SHPRH, ADAM15, NOP10, CEP295, DLG3, FIP1L1, RRAGD, FGFR1OP2, NELL1, NOTCH2, NT5C2, PRKCE, PDE12, SETDB1, ZDHHC6, COX5B, AHDC1, KMT2B, CIP2A, EIF3C,
UBXN6, RPL36AL, SMIM7, NPAT, ADSS1, CLDN4, COLGALT1, CALCOCO1, MYBL2, ATP2A2, RRAGA, CTSA, SMN1, ALG13, SLC25A3, MIS18BP1, ACY1, POR, LIG3, GGA3, CNOT2, AGA, NCK1, TRIM24, TM9SF4,
TCP1, SYF2, MSH6, MDC1, LARP1B, KHSRP, CEP250, CEP43, CA5B, TBL1XR1, KANSL1, ARHGAP45, ARLN, SLC4A7, RBM3, C1orf21, MLF2, SLC6A8, ALKBH5, NHERF1, BLTP3B, XAB2, RBM12, TSPAN3, SCO1,
GIT1, ERC1, HJURP, RPL7A, CYCS, NACC1, PPAN, BLOC1S3, CFL1, CC2D1A, SEM1, IARS2, HP1BP3, CRYBG2, USP14, RCC1, SUPV3L1, ACTB, TMEM165, CRIP1, ADAM10, NIT1, RABEP2, S100A11, DOCK8,
TPR, CSE1L, ESYT2, MNT, GRAMD1A, JMJD6, QSER1, TPD52L1, GPX7, MAX, SUPT4H1, PDSS2, UBAP2L, GAK, HIRIP3, CAPZA1, EEF1AKMT2, THAP11, ORC1, NUP43, PTPN12, TAB1, STAT1, SLC25A29, SGTA,
TRABD, TBP, ERGIC1, COA1, NUDT12, JAK3, CDH11, TUBGCP2, C1orf50, DIAPH3, SSRP1, INTS1, RAD54B, EIF4H, DDX60L, QRICH1, NAGPA, PNN, VWA5A, GFM1, ERI1, ZNF22, HDAC4, UGGT1, SOAT1,
ASAP1, SARS2, COMMD3-BMI1, HDAC1, HEXIM1, TSPAN31, UBQLN4, RAB11FIP2, TADA3
